# peptide antigen assembly with MHC class I protein complex (GO:0002502)

Organism: Mus musculus
Source: miEAA, GO Annotations indirect mature

microRNAs (19):
mmu-miR-1195, mmu-miR-149-5p, mmu-miR-181a-5p, mmu-miR-298-5p, mmu-miR-3082-5p, mmu-miR-3089-5p, mmu-miR-3097-3p, mmu-miR-3473d, mmu-miR-3474, mmu-miR-455-5p, mmu-miR-466g, mmu-miR-509-5p, mmu-miR-665-3p, mmu-miR-674-5p, mmu-miR-709, mmu-miR-717, mmu-miR-759, mmu-miR-804, mmu-miR-876-5p
